Organism: Homo sapiens
Source: singleCellBase
Tissue: NA

Markers, PMID 31348891 (45):
ADH1B, ANGPTL1, ASPN, C1R, C1S, C3, C7, CCDC80, CCL11, CCL19, CCL21, CFD, CFH, CHODL, COL14A1, COL1A2, CTSK, CXCL12, CXCL6, DCN, EFEMP1, FBLN1, GREM2, GSN, GUCY1A1,
IFITM3, IGFBP7, LUM, MFAP4, MFAP5, MGP, OGN, PLAC9, PPIB, PRELP, PTGDS, PTGER1, RGMA, RSPO3, SERPINF1, SERPING1, SLIT3, SOD3, TCF21, THY1

Cell type: Rspo3+, NA
Papers: Intra-and Inter-cellular Rewiring of Human Colon during Uicerative Colitis
